GO term: amylin receptor 1 signaling pathway
Species: Homo sapiens
Database: Gene Ontology annotations
Description: The series of molecular signals initiated by an extracellular amylin, or another ligand, combining with an amylin receptor 1 (AMY1), a G protein-coupled receptor complex, on the surface of the target cell. Other ligands that have been shown to initiate the AMY1 signaling pathway include the calcitonin related peptide (CGRP) and adrenomedullin (AM/ADM).
Identifier: GO:0150059
Synonyms: AMY1 signaling pathway
Parent terms: is a amylin receptor signaling pathway
Aspect: biological process
Evidence codes: IDA direct assay

Genes annotated directly (4):
- CALCA (calcitonin related polypeptide alpha): involved in, IDA PMID:38603770
- CALCR (calcitonin receptor): involved in, IDA PMID:35324283; IDA PMID:38603770
- IAPP (islet amyloid polypeptide): involved in, IDA PMID:35324283
- RAMP1 (receptor activity modifying protein 1): involved in, IDA PMID:35324283; IDA PMID:38603770
